Organism: Homo sapiens
Source: Enrichr library PFOCR Pathways 2023
Set type: genes read from a pathway figure of a published paper
Resource: https://pfocr.wikipathways.org/

Genes (22):
CCL21, CCL21A, CCL21B, CCL21D, CNTF, GDNF, GM10591, GM13304, IL10, IL18, IL6, IRAK4, JAK1, MIF, NFKBIA, NOX4, NPS, PTEN, SOCS3, TGFB1, TNF, TRAF6

Gene set: PMC6718713 F1
Study: PMC6718713
